Gene set: Aphthous stomatitis
Species: Homo sapiens
Database: Enrichr library Rare Diseases GeneRIF ARCHS4 Predictions
Set type: genes associated with a disease
Resource: https://www.ncbi.nlm.nih.gov/gene/about-generif

Genes (200):
ACOD1, CYBA, IRAK2, PLEK, PARP12, LILRB3, TLR8, CXCL16, SLC11A1, SQOR, ARAP1, ARHGAP27, SLAMF1, IL1RN, CSF2RB, LACTB, CCR1, TYMP, ELF4, TLR4, SLC43A2, PIK3R5, PILRA, STXBP2, LILRA5,
NCF1, C1QA, SIRPA, GPR132, LITAF, SRC, CSF1R, CXCL3, TNF, PTGS2, CTSS, NFKBIE, VAV1, BCL3, TRAF1, TAP1, VASP, ITGAX, NPL, AQP9, CEBPB, RASSF5, TICAM1, EFHD2, MYO1G,
FFAR3, C1QC, EMILIN2, IRF7, LILRB2, FGR, TRIM25, OSCAR, HELZ2, GPR84, TNFAIP8, SPHK1, IFNGR2, PTAFR, LAPTM5, IFIT3, FTL, LYN, MOB3C, MX2, PPP1R18, SIGLEC1, LILRB5, NFKB2, NCF2,
KMO, IL10RA, TBXAS1, CD163, DRAM1, MAN2B1, PSAP, TNFRSF1B, EPSTI1, IRF1, HK3, RELB, IL27, IRF5, RNF19B, SLC7A7, MYO9B, NIPAL4, LCP2, AIF1, C5AR1, CD40, SBNO2, LILRA3, SOCS3,
SECTM1, MPEG1, IFI35, NCF1C, CCR5, CD53, SOD2, CD68, FCER1G, LGALS9, PFKFB3, AOAH, OGFR, RHOG, HLA-E, IL15RA, SIGLEC9, LILRB1, PIK3AP1, CD4, IFI30, OASL, NINJ1, CYBB, LILRA6,
C3AR1, IL10, TCIRG1, BCL2A1, CYTH4, ISG20, CMPK2, IL6R, TNFRSF14, TNIP1, LY96, ADGRE2, RHBDF2, CTSZ, SLC15A3, RAB7B, GBP2, CD14, ADA2, THEMIS2, TYROBP, CCRL2, IGSF6, FMNL1, GRN,
APOBR, HCK, HCAR2, IL1B, ADORA2A, WAS, LRRC25, ICAM1, PRKCD, CD274, PLEKHO2, PLAUR, SLAMF7, GRAMD1A, AP5B1, CLEC4E, ACSL1, ARRB2, SIGLEC14, DHX58, ADAM8, MMP19, TNFAIP2, EHD1, TOM1,
NCF1B, AMPD3, NOD2, ELL, STX11, NFKB1, SPI1, ZC3H12A, CASP5, PIM3, METRNL, GPSM3, FCGRT, GMIP, SLC2A6, IER3, FLVCR2, MSC, HCLS1, LILRB4, MGAT1, TLR2, CCL3L3, PLEKHO1, UNC93B1
